# plasma membrane (part 3 of 3)

Organism: Escherichia coli K-12
Source: Gene Ontology annotations
Aspect: cellular component
Evidence codes: EXP inferred from experiment; HDA high-throughput direct assay; IBA biological aspect of ancestor; IDA direct assay; IEA electronic annotation; IEP expression pattern; IMP mutant phenotype; ISM sequence model; ISO sequence orthology; ISS sequence or structural similarity; NAS non-traceable author statement; RCA reviewed computational analysis; TAS traceable author statement

The membrane surrounding a cell that separates the cell from its external environment. It consists of a phospholipid bilayer and associated proteins.

Genes annotated directly, continued:
- uhpT: is active in, IBA | located in, IDA PMID:15919996; IDA PMID:3522583; EXP PMID:8402899; IEA; 1 more
- uidB: is active in, IBA | located in, IDA PMID:15774881; IDA PMID:15919996; IEA
- ulaA: located in, IDA PMID:15919996; IEA
- umuC (DNA polymerase V catalytic protein): located in, IDA PMID:26317348
- uraA: is active in, IBA | located in, IDA PMID:15919996; IDA PMID:21423164; IEA; ISM PMID:7721693
- uspB (universal stress protein B): located in, IDA PMID:15919996; IEA
- uup: located in, IDA PMID:17309111
- viaA: located in, EXP PMID:24454883; EXP PMID:36127320; IEA
- waaA: is active in, IBA | located in, IDA PMID:1577828; IEA; RCA PMID:27510400
- waaC: located in, EXP PMID:9446588; IEA
- waaJ: located in, HDA PMID:32127419; IEA
- waaL: is active in, IBA | located in, IDA PMID:15919996; EXP PMID:19019161; EXP PMID:30047569; IEA; 1 more
- waaS (lipopolysaccharide core biosynthesis protein WaaS): located in, HDA PMID:32127419
- waaY: located in, HDA PMID:32127419
- waaZ (lipopolysaccharide core biosynthesis protein WaaZ): located in, HDA PMID:32127419
- wbbH: located in, IDA PMID:15919996; IEA
- wcaD (colanic acid polymerase): located in, IDA PMID:15919996; IEA
- wcaJ: is active in, IBA | located in, IDA PMID:15919996; IDA PMID:25776537; IEA
- wecA: is active in, IBA | located in, EXP PMID:11700352; IDA PMID:15919996; IMP PMID:17237164; IDA PMID:17309111; 1 more
- wecH: is active in, IBA | located in, IDA PMID:15919996; IEA
- wzc: is active in, IBA | located in, IDA PMID:12138098; IDA PMID:15919996; IEA; ISM PMID:11751920
- wzxC: is active in, IBA | located in, IDA PMID:15919996; IEA; ISM PMID:8759852
- wzxE: is active in, IBA | located in, IDA PMID:15919996; IEA
- xanP: is active in, IBA | located in, IDA PMID:15919996; IDA PMID:16096267; IEA
- xanQ: is active in, IBA | located in, IDA PMID:15919996; IDA PMID:16096267; IEA
- xapB: is active in, IBA | located in, EXP PMID:11466294; IDA PMID:15919996; EXP PMID:7559336; IEA
- xylE: located in, IDA PMID:15919996; IDA PMID:23075985; IEA; RCA PMID:2820984
- xylH: is active in, IBA | located in, IDA PMID:15919996; IEA; RCA PMID:8041620
- yaaJ: is active in, IBA | located in, IDA PMID:15919996; IEA
- yaaU: is active in, IBA | located in, IDA PMID:15919996; IEA
- yabI: is active in, IBA | located in, IDA PMID:15919996; IDA PMID:17309111; IEA
- yadG: is active in, IBA | located in, IDA PMID:15911532
- yadH: is active in, IBA | located in, IDA PMID:15919996; IEA
- yadS: is active in, IBA | located in, IDA PMID:15919996; IEA
- yafY (inner membrane lipoprotein YafY): located in, IDA PMID:15252048; IEA
- yagG: is active in, IBA | located in, IDA PMID:15919996; IEA
- yagU: located in, IDA PMID:15919996; IDA PMID:17309111; IEA
- yahC (uncharacterized protein YahC): located in, IDA PMID:15919996; IEA
- yahN: is active in, IBA | located in, IDA PMID:15919996; IEA
- yaiY: located in, IDA PMID:15919996; IEA
- yaiZ: located in, IDA PMID:20333498; IEA
- yajC: is active in, IBA | located in, IDA PMID:21235483; EXP PMID:27435098; IEA
- yajR: located in, IDA PMID:23950222; IEA; ISM PMID:15919996
- ybaL: is active in, IBA | located in, IDA PMID:15919996; IDA PMID:17309111; IEA
- ybaN (DUF454 domain-containing inner membrane protein YbaN): is active in, IBA | located in, IDA PMID:15919996; IEA
- ybaT: is active in, IBA | located in, IDA PMID:15919996; IEA
- ybbJ: is active in, IBA | located in, IDA PMID:15919996; IEA
- ybbP (putative ABC transporter membrane subunit YbbP): is active in, IBA | located in, IDA PMID:15919996; IEA
- ybbY: is active in, IBA | located in, IEA; ISM PMID:15919996
- ybcI: is active in, IBA | located in, IDA PMID:15919996; IEA
- ybdG: is active in, IBA | located in, IDA PMID:15919996; IDA PMID:17309111; IDA PMID:20616037; EXP PMID:31256002; 1 more
- ybfA: located in, RCA PMID:27510400
- ybfB: located in, IDA PMID:15919996; IEA
- ybhF: is active in, IBA | located in, IDA PMID:17309111
- ybhG: located in, IDA PMID:17309111
- ybhI: is active in, IBA | located in, IDA PMID:15919996; IEA
- ybhL: is active in, IBA | located in, IDA PMID:15919996; IDA PMID:17309111; IEA
- ybhM: located in, IDA PMID:15919996; IEA
- ybhN: located in, IDA PMID:15919996; IEA
- ybhP: located in, HDA PMID:32127419
- ybhQ (inner membrane protein YbhQ): located in, IDA PMID:15919996; IEA
- ybhR: is active in, IBA | located in, IEA; ISM PMID:15919996
- ybhS: is active in, IBA | located in, IEA; ISM PMID:15919996
- ybiO: located in, IDA PMID:15919996; IEA; RCA PMID:12626684
- ybiR: located in, IDA PMID:15919996; IEA
- ybjG: located in, IDA PMID:15919996; IDA PMID:17660416; IEA
- ybjJ: located in, IDA PMID:15919996; IEA
- ybjL: is active in, IBA | located in, IDA PMID:15919996; IEA
- ybjM: located in, IDA PMID:15919996; IEA
- ybjO: located in, IDA PMID:15919996; IEA
- ybjQ: located in, HDA PMID:32127419
- ybjT: located in, IDA PMID:17309111; IEA
- ycaD: is active in, IBA | located in, IDA PMID:15919996; IEA
- ycaI: is active in, IBA | located in, IDA PMID:15919996; IEA
- ycaM: is active in, IBA | located in, IDA PMID:15919996; IEA
- yccA (modulator of FtsH protease): is active in, IBA | located in, IDA PMID:15919996; IDA PMID:17309111; IEA
- yccF: is active in, IBA | located in, IDA PMID:15919996; IDA PMID:17309111; IEA
- yccM: is active in, IBA | located in, IDA PMID:15919996; IEA
- yccS (putative transporter YccS): is active in, IBA | located in, IDA PMID:17309111; IEA; ISM PMID:15919996
- ycdU: located in, IDA PMID:15919996; IEA; ISM PMID:15044727
- ycdZ: located in, IDA PMID:15919996; IEA
- yceJ (putative cytochrome b561 YceJ): is active in, IBA | located in, IDA PMID:15919996; IEA
- yceO: located in, RCA PMID:27510400
- ycfJ: located in, RCA PMID:27510400
- ycfT: is active in, IBA | located in, IDA PMID:15919996; IEA
- ycfZ: located in, IDA PMID:15919996; IEA
- ychE: is active in, IBA | located in, IDA PMID:15919996; IEA
- ychQ: is active in, IBA | located in, IDA PMID:15919996; IEA
- yciB: is active in, IBA | located in, IDA PMID:15919996; EXP PMID:26391555; IDA PMID:26454142; IEA
- yciC: located in, IDA PMID:15919996; IDA PMID:17309111; IEA
- yciQ: located in, IDA PMID:15919996
- ycjF: is active in, IBA | located in, IDA PMID:15919996; IDA PMID:17309111; IEA
- ycjN: is active in, IBA | located in, HDA PMID:32127419; IEA
- ycjO: located in, IDA PMID:15919996; IEA
- ycjP: is active in, IBA | located in, IDA PMID:15919996; IEA
- ydbH: located in, IDA PMID:15911532; EXP PMID:38748582; IEA; ISM PMID:34781743
- ydcO: is active in, IBA | located in, IDA PMID:15919996; IEA
- ydcU (putative ABC transporter membrane subunit YdcU): is active in, IBA | located in, IEA; ISM PMID:15919996
- ydcV: located in, IDA PMID:15919996; IEA
- ydcZ: is active in, IBA | located in, IDA PMID:15919996; IEA
- yddA: is active in, IBA | located in, IDA PMID:15919996; IEA
- yddG: is active in, IBA | located in, IDA PMID:21042032; IEA; ISM PMID:15044727
- ydeA: is active in, IBA | located in, IDA PMID:15919996; IEA
- ydeE (dipeptide exporter): is active in, IBA | located in, IDA PMID:15919996; IEA
- ydfJ: is active in, IBA | located in, IDA PMID:15919996; IEA
- ydgC (GlpM family protein): located in, IDA PMID:15919996; IEA; ISM PMID:16429150
- ydgI: is active in, IBA | located in, IEA; ISM PMID:15919996
- ydgK: located in, IDA PMID:15919996; IEA
- ydgU: located in, RCA PMID:27510400
- ydhJ: located in, RCA PMID:27510400
- ydhK (putative transporter YdhK): is active in, IBA | located in, IDA PMID:15919996; IEA
- ydhP: is active in, IBA | located in, IDA PMID:15919996; IEA
- ydhU: is active in, IBA | located in, IDA PMID:15919996; IEA
- ydiK: is active in, IBA | located in, IDA PMID:15919996; IDA PMID:17309111; IEA
- ydiM: located in, IDA PMID:15919996; IEA
- ydiN: located in, IDA PMID:15919996; IEA
- ydjE: is active in, IBA | located in, IDA PMID:15919996; IEA
- ydjK: is active in, IBA | located in, IDA PMID:15919996; IEA
- ydjM: is active in, IBA | located in, IDA PMID:15919996; IEA
- ydjX: located in, IDA PMID:15919996; IEA
- ydjZ: is active in, IBA | located in, IDA PMID:15919996; IDA PMID:17309111; IEA
- yeaL: is active in, IBA | located in, IDA PMID:15919996; IEA
- yeaV: is active in, IBA | located in, IDA PMID:15919996; IEA
- yebE: located in, IDA PMID:15919996; IEA; RCA PMID:27510400
- yebO: located in, IEA; RCA PMID:27510400
- yebQ (putative transporter YebQ): is active in, IBA | located in, IDA PMID:15919996; IEA
- yebZ (CopD family protein): is active in, IBA | located in, IDA PMID:15919996; IEA
- yecN: located in, IDA PMID:15919996; IEA
- yedA: located in, IEA; ISM PMID:15919996
- yedE: is active in, IBA | located in, IDA PMID:17309111; IEA; ISM PMID:15919996
- yedI: is active in, IBA | located in, IDA PMID:15919996; IEA
- yeeA: is active in, IBA | located in, IDA PMID:15919996; IEA
- yeeO: is active in, IBA | located in, IDA PMID:15919996; IEA
- yeeR: located in, IDA PMID:15919996; IEA
- yegH: is active in, IBA | located in, IDA PMID:15919996; IEA
- yegT: is active in, IBA | located in, IDA PMID:15919996; IEA
- yehR: located in, HDA PMID:32127419; IEA
- yehW: located in, IDA PMID:15919996; IEA; RCA PMID:14702297
- yehY: located in, IDA PMID:15919996; IEA; RCA PMID:14702297
- yeiB: is active in, IBA | located in, IDA PMID:15919996; IEA
- yeiH: is active in, IBA | located in, IDA PMID:15919996; IEA
- yejB: is active in, IBA | located in, IDA PMID:15919996; IEA; RCA PMID:17873039
- yejE: is active in, IBA | located in, IDA PMID:15919996; IEA; RCA PMID:17873039
- yejF: is active in, IBA | located in, IDA PMID:17309111; IEA
- yfaV: is active in, IBA | located in, IDA PMID:15919996; IEA
- yfbL: located in, RCA PMID:27510400
- yfbS: is active in, IBA | located in, IDA PMID:15919996; IEA
- yfbV: located in, IDA PMID:15919996; IEA
- yfcA: located in, IEA; ISM PMID:15919996
- yfcC: is active in, IBA | located in, IDA PMID:15919996; IEA
- yfcJ: is active in, IBA | located in, IDA PMID:15919996; IEA
- yfdC: is active in, IBA | located in, IEA; ISM PMID:15919996
- yfdG: is active in, IBA | located in, IDA PMID:15919996; IEA
- yfdH: is active in, IBA | located in, IDA PMID:15919996; IDA PMID:17309111; IEA
- yfdI: located in, IEA; RCA PMID:15919996
- yfdV (putative transport protein YfdV): is active in, IBA | located in, IDA PMID:15919996; IEA
- yfeH: is active in, IBA | located in, IDA PMID:15919996
- yfeO: is active in, IBA | located in, IDA PMID:15919996; IEA
- yfeZ: located in, IDA PMID:15919996; IEA
- yfgG: located in, IEA; RCA PMID:27510400
- yfgM: located in, EXP PMID:21210718; IEA
- yfgO: is active in, IBA | located in, IDA PMID:15919996; IEA
- yfhM (alpha2-macroglobulin): located in, EXP PMID:18697741; EXP PMID:21210718; IEA
- yfhR (putative peptidase): located in, RCA PMID:27510400
- yfjD: is active in, IBA | located in, IDA PMID:15919996; IEA
- yfjF: located in, HDA PMID:32127419
- yfjS (inner membrane lipoprotein YfjS): located in, IDA PMID:15252048; IEA
- yfjW: located in, IDA PMID:15919996; IEA
- ygaH: located in, ISM PMID:15919996
- ygaM: is active in, IBA | located in, IEA; RCA PMID:27510400
- ygaP: located in, IDA PMID:15919996; IEA; ISM PMID:24958726
- ygaZ: located in, IEA; ISM PMID:15919996
- ygbE: located in, IDA PMID:15919996; IEA
- ygbN: is active in, IBA | located in, IDA PMID:15919996; IEA
- ygcN (putative oxidoreductase with FAD/NAD(P)-binding domain): located in, HDA PMID:32127419
- ygcS: is active in, IBA | located in, IDA PMID:15919996; IEA
- ygdD: is active in, IBA | located in, IDA PMID:15919996; IEA
- ygdQ: is active in, IBA | located in, IDA PMID:15919996; IEA
- ygeY: located in, RCA PMID:27510400
- ygfX: located in, IDA PMID:22239607; IEA
- yggT: located in, IDA PMID:15919996; IDA PMID:17309111; IEA
- yghB: is active in, IBA | located in, IDA PMID:15919996; IEA
- yghQ: is active in, IBA | located in, IDA PMID:15919996; IEA
- ygiM: located in, IDA PMID:21210718
- ygiZ: located in, IDA PMID:15919996; IEA
- ygjI: is active in, IBA | located in, IDA PMID:15919996; IEA
- ygjQ: is active in, IBA | located in, RCA PMID:27510400
- ygjV (inner membrane protein YgjV): located in, IDA PMID:15919996; IEA
- yhaH: is active in, IBA | located in, IDA PMID:15919996; IDA PMID:17309111; IEA
- yhaI: is active in, IBA | located in, IDA PMID:15919996; IEA
- yhbE (putative transporter YhbE): located in, IDA PMID:15919996; IEA
- yhbX: is active in, IBA | located in, IDA PMID:15919996; IEA
- yhcB: is active in, IBA | located in, IDA PMID:17309111; IDA PMID:21210718; IEA; ISM PMID:16079137; 1 more
- yhdP (phospholipid transport factor YhdP): located in, EXP PMID:39638236; IEA; ISM PMID:34781743
- yhdU: located in, IEA; RCA PMID:27510400
- yhdX: is active in, IBA | located in, IDA PMID:15919996; IEA
- yhdY: is active in, IBA | located in, IDA PMID:15919996; IEA; ISM PMID:15919996
- yheT: located in, HDA PMID:32127419
- yhfK: is active in, IBA | located in, IDA PMID:15919996; IEA
- yhfL: located in, RCA PMID:27510400
- yhfT: located in, IDA PMID:15919996; IEA
- yhgE: located in, IDA PMID:15919996; IEA
- yhgN: is active in, IBA | located in, IDA PMID:15919996; IEA
- yhhH: located in, RCA PMID:27510400
- yhhJ: is active in, IBA | located in, IDA PMID:15919996; IEA
- yhhL: located in, RCA PMID:27510400
- yhhM: located in, RCA PMID:27510400
- yhhN: located in, IDA PMID:15919996; IEA
- yhhQ: is active in, IBA | located in, IDA PMID:15919996; IEA
- yhhS: is active in, IBA | located in, IDA PMID:15919996; IEA; RCA PMID:22089966
- yhhT: is active in, IBA | located in, IDA PMID:15919996; IEA
- yhiD: is active in, IBA | located in, IDA PMID:15919996; IEA
- yhiI: is active in, IBA | located in, IDA PMID:17309111; RCA PMID:27510400
- yhiM: located in, IEA; ISM PMID:15919996
- yhjD (putative transporter YhjD): is active in, IBA | located in, IDA PMID:17309111; IEA; ISM PMID:15919996
- yhjE (putative transporter YhjE): is active in, IBA | located in, IDA PMID:15919996; IEA
- yhjG (AsmA family protein YhjG): is active in, IBA | located in, IDA PMID:15911532; IEA; RCA PMID:27510400
- yhjV: is active in, IBA | located in, IDA PMID:15919996; IEA
- yhjX (putative transporter YhjX): is active in, IBA | located in, IDA PMID:15919996; IEA; RCA PMID:23222720
- yiaA: is active in, IBA | located in, IDA PMID:15919996; IEA
- yiaB: is active in, IBA | located in, IDA PMID:15919996; IEA
- yiaM: is active in, IBA | located in, IDA PMID:15919996; IEA
- yiaN: is active in, IBA | located in, IDA PMID:15919996; IEA
- yiaV: is active in, IBA | located in, IDA PMID:15919996; IEA; RCA PMID:27510400
- yiaW: located in, IDA PMID:15919996; IEA
- yibH: is active in, IBA | located in, IDA PMID:15919996; IEA
- yibI: located in, IDA PMID:15919996
- yibN: located in, RCA PMID:27510400
- yicG: is active in, IBA | located in, IDA PMID:15919996; IEA
- yicH: located in, IEA; RCA PMID:27510400
- yicJ: is active in, IBA | located in, IDA PMID:15919996; IEA
- yicL: is active in, IBA | located in, IDA PMID:15919996; IEA
- yicS: located in, RCA PMID:27510400
- yidC: is active in, IBA | located in, IDA PMID:17309111; IDA PMID:18456666; IDA PMID:9804807; IEA; 1 more
- yidD: is active in, IBA | located in, IDA PMID:21803992; IEA
- yidE: is active in, IBA | located in, IDA PMID:15919996; IEA
- yidG: located in, IDA PMID:15919996; IEA
- yidH: located in, IDA PMID:15919996; IEA
- yidI: located in, IDA PMID:15919996; IEA
- yidK: is active in, IBA | located in, IDA PMID:15919996; IEA
- yidX: located in, RCA PMID:27510400
- yigF: located in, IDA PMID:15919996
- yigG: located in, IDA PMID:15919996; IEA
- yihG: is active in, IBA | located in, IDA PMID:15919996; IEA; RCA PMID:27510400
- yihN: is active in, IBA | located in, IDA PMID:15919996; IEA
- yihO: is active in, IBA | located in, IDA PMID:15919996; IEA; RCA PMID:8830272
- yihP: is active in, IBA | located in, IDA PMID:15919996; IEA; RCA PMID:8830272
- yihY: is active in, IBA | located in, IDA PMID:15919996; IEA
- yiiR: is active in, IBA | located in, IDA PMID:15919996
- yijD: located in, IDA PMID:15919996; IEA
- yijE: located in, IEA; ISM PMID:11432728; ISM PMID:15919996
- yjbB: located in, IDA PMID:15919996; IEA; RCA PMID:21488939
- yjcE: is active in, IBA | located in, IDA PMID:15919996; IDA PMID:17309111; IEA
- yjcH: is active in, IBA | located in, IDA PMID:15919996; IEA
- yjdF: located in, IDA PMID:15919996; IEA
- yjeH: is active in, IBA | located in, IDA PMID:15919996; IDA PMID:26319875; IEA; RCA PMID:10931886; 1 more
- yjeM: located in, IDA PMID:15919996; IEA
- yjeO: located in, IDA PMID:15919996; IEA
- yjfF: is active in, IBA | located in, IDA PMID:15919996; IEA; ISM PMID:9593292
- yjfL: is active in, IBA | located in, IDA PMID:15919996; IEA
- yjgN: located in, IDA PMID:15919996; IDA PMID:17309111; IEA
- yjhF: is active in, IBA | located in, IDA PMID:15919996; IEA
- yjiG: is active in, IBA | located in, IDA PMID:15919996; IEA
- yjiH: located in, IDA PMID:15919996; IEA
- yjiJ: is active in, IBA | located in, IDA PMID:15919996; IEA
- yjiK: located in, IDA PMID:15919996; IEA; RCA PMID:27510400
- yjiN: is active in, IBA | located in, IDA PMID:15919996; IEA
- yjjB (putative succinate exporter YjjB): is active in, IBA | located in, IDA PMID:15919996; IEA; ISM PMID:28673128
- yjjP (putative succinate exporter YjjP): is active in, IBA | located in, IDA PMID:15919996; IEA; ISM PMID:28673128
- ykgH: located in, IDA PMID:15919996; IEA
- ykgR: located in, IDA PMID:21778229; IEA; RCA PMID:27510400
- ylaC: located in, IDA PMID:15919996; IDA PMID:17309111; IEA
- ymcE: located in, IEA; RCA PMID:27510400
- ymfA: located in, IDA PMID:15919996; IEA
- ymgF: located in, IDA PMID:18978050; IEA
- ymiA: located in, IEA; RCA PMID:27510400
- ynaI (small conductance mechanosensitive channel YnaI): is active in, IBA | located in, IDA PMID:15919996; IEA; ISM PMID:22874652
- ynbA: located in, IDA PMID:15919996; IEA
- ynbB: is active in, IBA | located in, IDA PMID:15919996; IDA PMID:17309111; IEA
- ynbD: is active in, IBA | located in, IDA PMID:15919996; IEA
- yncL: located in, IDA PMID:21778229; IEA; RCA PMID:27510400
- yneE: is active in, IBA | located in, IDA PMID:15919996; IEA
- ynfA: is active in, IBA | located in, IDA PMID:15919996; IEA
- ynfH: is active in, IBA | located in, IDA PMID:15919996; IEA
- ynfM: located in, IDA PMID:15919996; IEA
- yniB: located in, IDA PMID:15919996; IDA PMID:17309111; IEA
- yniD: located in, RCA PMID:27510400
- ynjC (putative ABC transporter membrane subunit YnjC): is active in, IBA | located in, IEA; ISM PMID:15919996
- ynjF (CDP-alcohol phosphatidyltransferase domain-containing protein YnjF): located in, IDA PMID:15919996; IEA
- ynjI: located in, IDA PMID:15919996; IEA
- yoaE: is active in, IBA | located in, IEA; RCA PMID:15919996
- yoaI: located in, RCA PMID:27510400
- yoaJ: located in, IDA PMID:21778229; IEA; RCA PMID:27510400
- yoaK: located in, IDA PMID:21778229; IEA; RCA PMID:27510400
- yobD: located in, IDA PMID:15919996; IEA
- yodB: is active in, IBA | located in, IDA PMID:15919996; IEA
- yohC: located in, IDA PMID:15919996; IEA
- yohD: is active in, IBA | located in, IDA PMID:15919996; IEA
- yohJ: located in, IEA; ISM PMID:15919996
- yohK: located in, IEA; ISM PMID:15919996
- yohO: located in, IEA; RCA PMID:27510400
- yohP: located in, IDA PMID:21778229; IEA; RCA PMID:27510400
- ypdK (putative membrane protein YpdK): located in, IDA PMID:21778229; IEA; RCA PMID:27510400
- ypfJ: located in, RCA PMID:27510400
- ypfN: located in, IEA; RCA PMID:27510400
- yphA: is active in, IBA | located in, IDA PMID:15919996; IEA
- yphD: is active in, IBA | located in, IDA PMID:15919996; IEA; ISM PMID:15919996
- ypjD: is active in, IBA | located in, IDA PMID:15919996; IEA
- yqaA: located in, IDA PMID:15919996; IEA
- yqcE: located in, IEA; ISM PMID:15919996
- yqeG: is active in, IBA | located in, IDA PMID:15919996; IEA
- yqeI: located in, RCA PMID:27510400
- yqeJ: located in, RCA PMID:27510400
- yqgA (DUF554 domain-containing protein YqgA): is active in, IBA | located in, IDA PMID:15919996; IEA
- yqhA: is active in, IBA | located in, IDA PMID:17309111; IEA
- yqiJ: located in, IDA PMID:15919996; IEA
- yqiK (flotillin family inner membrane protein YqiK): is active in, IBA | located in, IDA PMID:15911532; IDA PMID:15919996; EXP PMID:20713508; IDA PMID:25118250; 3 more
- yqjA: is active in, IBA | located in, IDA PMID:15919996; IEA; RCA PMID:18456815
- yqjD: is active in, IBA | located in, IDA PMID:22661687; IEA
- yqjE: located in, IDA PMID:15919996; IDA PMID:17309111; IEA
- yqjF: is active in, IBA | located in, IDA PMID:15919996; IEA
- yraQ (permease family protein YraQ): is active in, IBA | located in, IDA PMID:15919996; IDA PMID:17309111; IEA
- yrbG: is active in, IBA | located in, IDA PMID:15919996; IEA; ISM PMID:11259419
- yrbL: located in, HDA PMID:32127419
- ytfB: located in, IEA; RCA PMID:27510400
- ytfF: is active in, IBA | located in, IDA PMID:15919996; IEA
- ytfT: is active in, IBA | located in, IDA PMID:15919996; IEA; ISM PMID:9593292
- ythA: located in, IEA; RCA PMID:27510400
- ytjB: located in, IEA; RCA PMID:27510400
- zipA: is active in, IBA | located in, IDA PMID:17309111; NAS PMID:28419603; EXP PMID:9008158; IEA
- zitB: is active in, IBA | located in, IDA PMID:15919996; IEA
- zntA: located in, EXP PMID:10660539; EXP PMID:16411752; EXP PMID:16890908; IDA PMID:17309111; 3 more
- zntB: located in, IDA PMID:29101379; IEA; ISM PMID:15919996
- znuB: is active in, IBA | located in, IDA PMID:15919996; IEA
- zraS: is active in, IBA | located in, IDA PMID:11243806; IDA PMID:15919996; IEA
- zupT: located in, IDA PMID:15716430; EXP PMID:34793140; IEA; ISM PMID:20225068

Genes annotated directly: is active in, IBA | located in, IEA (28):
- wzzE (enterobacterial common antigen polysaccharide co-polymerase)
- metQ (L-methionine/D-methionine ABC transporter membrane anchored binding protein)
- emrK (tripartite efflux pump membrane fusion protein EmrK)
- marC (inner membrane protein MarC)
- thiQ (thiamine ABC transporter ATP binding subunit)
- wzzB (O-antigen co-polymerase)
- mraY (phospho-N-acetylmuramoyl-pentapeptide-transferase)
- lsrA (Autoinducer-2 ABC transporter ATP binding subunit)
- xylG (xylose ABC transporter ATP binding subunit)
- trkA (NAD-binding component of Trk potassium transporters)
- potG (putrescine ABC transporter ATP binding subunit)
- citT (citrate:succinate antiporter)
- dgcC (diguanylate cyclase DgcC)
- nikD (Ni(2(+)) ABC transporter ATP binding subunit NikD)
- ddpF (putative D,D-dipeptide ABC transporter ATP-binding subunit DdpF)
- dppF (dipeptide ABC transporter ATP binding subunit DppF)
- frdA (fumarate reductase flavoprotein subunit)
- yhdZ (putative ABC transporter ATP-binding subunit YhdZ)
- sapF (putrescine ABC exporter ATP binding protein SapF)
- ytfR (galactofuranose ABC transporter putative ATP binding subunit)
- yghJ (putative mayloidogenic protein)
- acrE (multidrug efflux pump membrane fusion lipoprotein AcrE)
- metN (L-methionine/D-methionine ABC transporter ATP binding subunit)
- nikE (Ni(2(+)) ABC transporter ATP binding subunit NikE)
- afuC (ABC transporter ATP-binding protein AfuC)
- pdeI (putative cyclic di-GMP phosphodiesterase PdeI)
- gltL (glutamate/aspartate ABC transporter ATP binding subunit)
- rbsA (ribose ABC transporter ATP binding subunit)

Genes annotated directly: located in, IEA (169):
aaeA aaeX actS ampH bcsF betA blr borD bsmA btuD ccmA ccmE chiQ clsB csgD csgG cysA dacD dcrB ddpD degS dgcE dinQ dmsD dnaK
ecnA ecnB fadD fadK fdnH fdoH fliJ fliM fliN fliO fliQ frdB frwB gcd gfcB gfcD ghoT ghrB glpA glpB gltF gpt gspB hemG hflC
hflK hofN htpG hyaB hybC kefF kefG lit lpd lpxH mdtA mdtN mlaF mltD modC modF mzrA nadR narG narH narY narZ nlpC nlpD nlpI
osmB osmE parC pcnB pepN phnC pldB plsB ppx prc proV pspA pssA pstA pyrD ribB rlpA rsxC rzoQ sapD sdhB ssuB syd tauB tufA
tufB ubiD ugpC waaG wbbK wecF wzyE yaeF yafL yafT yahV yajG yajI ybaY ybdJ ybfP ybgC ybjP ycaL ycaP yceB ydcL ydgA ydhI yeaQ
yeaY yedD yfdY yfeW yfgH yfiB ygcG ygdI ygdR ygeQ yghD yghE yghF yhdT yhdV yiaD yjbF yjbH yjeT ykiC yldA ymfE ymfH ymfR ymgE
ymiC ynaJ ynaM yncO ynfC ynfE ynfF ynfS ynfT yojI ypdI yqaE yqiD ysaB ytcA ytiC ytjA zapA znuC

Genes annotated directly: is active in, IBA (20):
- agaS (putative galactosamine-6-phosphate deaminase/isomerase)
- bluF (blue light- and temperature-regulated antirepressor BluF)
- dgcM (diguanylate cyclase DgcM)
- dgcP (diguanylate cyclase DgcP)
- dgcZ (diguanylate cyclase DgcZ)
- dosC (diguanylate cyclase DosC)
- dosP (oxygen-sensing c-di-GMP phosphodiesterase DosP)
- fruB (fructose-specific PTS multiphosphoryl transfer protein FruB)
- gatZ (putative tagatose-1,6-bisphosphate aldolase 2 chaperone)
- hofB (T2SSE family protein)
- kbaZ (putative tagatose-1,6-bisphosphate aldolase 1 chaperone)
- livG (branched chain amino acid/phenylalanine ABC transporter ATP binding subunit LivG)
- pdeH (cyclic di-GMP phosphodiesterase PdeH)
- pdeL (DNA-binding transcriptional regulator/c-di-GMP phosphodiesterase PdeL)
- rflP (anti-FlhDC factor RflP)
- ybeX (CorC-HlyC family protein YbeX)
- ydcT (putative ABC transporter ATP-binding protein YdcT)
- yehX (glycine betaine ABC transporter ATP binding subunit YehX)
- ynjD (putative ABC transporter ATP-binding protein YnjD)
- yphE (putative ABC transporter ATP-binding protein YphE)

Genes annotated directly: located in, ISS; IEA (4):
ldrC gspM oppD ftp

Complexes and other annotated entities (15):
- pgaCD beta-glycosyltransferase complex: located in, IDA PMID:23202856
- Hydrogenase-2 complex: located in, IDA PMID:15919996
- Elongasome complex: located in, NAS PMID:31915748
- Cytochrome bo3 ubiquinol oxidase complex: located in, IDA PMID:11017202
- NAD(P) transhydrogenase complex: located in, IDA PMID:8941721
- Divisome complex: located in, NAS PMID:28419603
- PspBC inner membrane stress response complex: located in, NAS PMID:27297125
- ATP synthase complex: located in, NAS PMID:10358096
- CcmFH system I cytochrome c biogenesis complex: located in, NAS PMID:19629033
- Translocation and assembly module complex: located in, IDA PMID:22466966
- Twin-arginine translocation complex: located in, NAS PMID:29358647
- KdpFABC potassium import complex: located in, IDA PMID:28636601
- rpoe-rsea-rseb sigma-antisigma complex: located in, IDA PMID:9159522
- DmaABC DMSO reductase complex: located in, IDA PMID:11929547
- FtsEX ABC cell division complex: located in, IDA PMID:10048040

Further genes annotated to more specific terms (53):
ytfQ ugpB btuF malE glnH livF xylF phnD tolC livK yphF artJ nikA yejA modA crr rbsB araF fhuD znuA tauA cfa ygiS ddpA proX
mppA lpxB potF lsrB fepB pstS ubiG ydcS osmF sbp ssuA argT livJ thiB sapA cysP fecB hisJ mqo oppA gsiB gltI dppA ynjB artI
mglB tcyJ alsB

Identifier: GO:0005886
Synonyms: cell membrane; cellular membrane; cytoplasmic membrane; plasmalemma
Parent terms: is a membrane; part of cell periphery
Child terms with annotated genes: external side of plasma membrane (17); cytoplasmic side of plasma membrane (22); extrinsic component of plasma membrane (5); plasma membrane protein complex (213)
